Organism: Drosophila melanogaster
Source: Alliance of Genome Resources disease annotations
Evidence codes: IEA electronic annotation

Associated genes (2):
- Trxr1 (Thioredoxin reductase 1): implicated via orthology, IEA based on TXNRD2 (Hsa)
- Trxr2 (Thioredoxin reductase 2): implicated via orthology, IEA based on TXNRD2 (Hsa)

Disease: glucocorticoid deficiency 5
A familial glucocorticoid deficiency that has material basis in homozygous mutation in the TXNRD2 gene on chromosome 22q11.
Identifier: DOID:0061244
Synonyms: GCCD5; TXNRD2-related condition
Parent terms: is a autosomal recessive disease; is a familial glucocorticoid deficiency; is a Adrenal Insufficiency
